Organism: Danio rerio
Source: FishEnrichr library Phenotype GeneRIF Predicted zscore
Set type: genes predicted for the term from their co-expression with genes already linked to it

Genes (82):
gja2 slc4a4a otx2b isl2a epha4a glra1 nr2f2 ascl1b rapsn smyd1a rpl5a m17 otpa col11a2 ngs fgfr2 prdm12b tmod4 evx2 egfl6 rab11a irx4a gsk3ba rpl22l1 shox
sox4a calb2b ctdsp2 eno2 tnnt3a ascl1a hoxb8a col4a6 myhz2 dpysl3 gfap tfap2a slc1a2b stac3 nkx1-2b hoxb4a mybpc2b ewsr1a shox2 col1a1b gatm vim tox gamt en2a
sox4b nxph1 chrnd actn3a mab21l1 nkx6-1 meis1b cplx2a ebf3a gap43 bhlhe22 cav3 otpb znf503 tnni2a.4 fabp7a smyhc1 col4a5 pou3f2b vsx1 slc6a5 mylpfa s1pr1 atp1a2a ntn1b
cntn1b nr2f1a vdac2 dla fus col2a1a robo2

Set: glycinergic neuron
